Organism: Rattus norvegicus
Source: Alliance of Genome Resources disease annotations
Evidence codes: IEA electronic annotation; IEP expression pattern

Associated genes (2):
- Bmp4 (bone morphogenetic protein 4): implicated via orthology, IEA based on BMP4 (Hsa)
- Mmp3 (matrix metallopeptidase 3): marker, IEP PMID:20153826

Further genes annotated to more specific terms (259):
Gnat1, Tent5a, Gpc6, Col10a1, Suco, Trip11, Cyp26b1, Nmnat1, Rpl10l, Bnip1, Mmp13, Rpl10, LOC100361259, Chst11, Srp54a, Kcnj8, Pex5, Lrp5, Nek1, Alpl, Ift81, Ift43, P4hb, Kif7, Gna11,
Tyrobp, Nsdhl, Gna13, Mtap, Rmp64, Mbtps2, Ano5, Smad4, Ift172, Rpl10-ps14, Rab13, Trappc2, Mmp9, Hapln1, Cbfb, Abcc9, Extl3, Papss2, Eif6, Gna14, Nans, Igfbp3, Gnai2, Pthlh, Ryr1,
Donson, Dynlt2b, Pcnt, Slc35d1, Dynlt2b-ps1, Mims1, Nppc, Tgfbr1, Shox2, Evc2, B3gat3, Dync2i1, Gnaq, Lmbr1, Ufsp2, Smpd3, Exoc6b, Phldb1, Trps1, Col9a1, Ccn6, Ttc21b, Nkx3-2, Mbtps1, Hhat,
Ltbp3, Tonsl, Dym, Kif22, Wnt7a, Plcb3, Tbce, Intu, Xylt1, Acan, Sp7, Ccdc134, Far1, Ltbp4, Tgfb2, Lrrk1, Cdkn1c, Col11a2, Sparc, Matn3, Trpv4, Ctsk, Chst3, Gnas, Kiaa0586,
Sox9, Dync2h1, Pth1r, Ddr2, Gnat2, Wnt1, Tgds, Tfrc, Magmas-ps1, Sh3bp2, Ptpn11, Fgfr3, Flna, Rpl13, Tmem38b, Shox1, Eif2ak3, Gnai1, Gata3, Fgfr1, Gna15, Fam111a, Ebp, Hdac6, B3galt6,
Fig4, Col11a1, Cfap410, Ift52, Bax-ps2, Tapt1, Atf2, Igf1, Pcyt1a, LOC120101775, Bpnt2, Fzd2, Slc10a7, Cog4, Col2a1, Agps, Fas, Ccn2, Prkg2, Extl1, Gnpat, Arsl, Bgn, Acp5, Ext2,
Alpp, Col9a3, Col9a2, Npr2, Acvr2a, Tgfb1, Crtap, Plod2, Ppib, Dync2i2, Sh3pxd2b, Eri1, Rnf146, Prkar1a, Sox11, Pisd, Pam16, Lbr, Wdr35, Mesd, Rab33b, Rab12, Bmp1, Cant1, Kdelr2,
Sik3, Pex7, Msmo1, Runx2, Sgms2, Aff3, Wdr19, Slc39a13, Fgf4, Flnb, Comp, Efl1, Rpl3, Gna12, Serpinh1, Slc26a2, Rab8b, Inppl1, Serpinf1, Ifitm5, Lifr, Pde4d, Col1a1, Rab3a, Map3k7,
Gnat3, Fn1, Rab3d, Rab10, Sbds, Rab8a, Ift80, Eif6-ps1, Cebpb, Slc35b2, Rbm10, Bax, Fbn1, Gdf5, Rab3c, Gnai3, Cep120, Bcl2, P3h1, Rab3b, Dync2li1, Mir140, Evc, Fam111al1, Mitf,
Sec24d, Fkbp10, Creb3l1, Tbxas1, Gnaz, Golgb1, Ift140, Gpx4, Sfrp4, Ihh, Smarcal1, 4933427D14Rikl, Col1a2, Pes1, Adamtsl2, Hspg2, Bmpr1b, Smarcad1, Gnal, Akp3, Mymx, Lonp1, Mapk1, Slc13a1, Ddrgk1,
Gnao1, Pop1, Trappc2b, Msx2, Ext1, Spred2, Serpini2, Mymk, Alpi

Disease: cartilage disease
A connective tissue disease that is located in cartilage.
Identifier: DOID:1222
Synonyms: cartilage diseases; cartilage disorder; chondropathy
Parent terms: is a musculoskeletal system disease; is a connective tissue disease
Child terms with annotated genes: autosomal recessive cutis laxa type IC (1); Tietze's syndrome (1); osteochondrodysplasia (258)
